NONHSAG022574
Homo sapiens, miEAA, NPInter mature

microRNAs (7):
hsa-miR-125b-5p, hsa-miR-18a-3p, hsa-miR-223-3p, hsa-miR-376a-3p, hsa-miR-376b-3p, hsa-miR-495-3p, hsa-miR-5688
